GO term: UFM1 conjugating enzyme activity
Species: Bos taurus
Database: Gene Ontology annotations
Description: Isoenergetic transfer of UFM1 from one protein to another via the reaction X-UFM1 + Y = Y-UFM1 + X, where both the X-UFM1 and Y-UFM1 linkages are thioester bonds between the C-terminal amino acid of UFM1 and a sulfhydryl side group of a cysteine residue.
Identifier: GO:0061657
Parent terms: is a ubiquitin-like protein conjugating enzyme activity; is a UFM1 transferase activity
Aspect: molecular function
Evidence codes: IEA electronic annotation; ISS sequence or structural similarity

Genes annotated directly (1):
- UFC1 (ubiquitin-fold modifier conjugating enzyme 1): enables, IEA; ISS
